Organism: Homo sapiens
Source: Gene Ontology annotations
Aspect: cellular component
Evidence codes: IBA biological aspect of ancestor; IEA electronic annotation

Genes annotated directly (1):
- GRIPAP1 (GRIP1 associated protein 1): is active in, IBA; IEA

GO term: extrinsic component of postsynaptic early endosome membrane
The component of the postsynaptic early endosome membrane consisting of gene products and protein complexes that are loosely bound to one of its surfaces, but not integrated into the hydrophobic region.
Identifier: GO:0098998
Parent terms: is a extrinsic component of postsynaptic endosome membrane; part of postsynaptic early endosome membrane
